# bony otic capsule

Organism: Mus musculus
Source: Alliance of Genome Resources curated wild-type expression
Aspect: anatomical structure

Genes expressed here (2):
- Ca1 (carbonic anhydrase 1): (TS28, RNA in situ) PMID:23233153
- Ca2 (carbonic anhydrase 2): (TS28, RNA in situ) PMID:23233153

Identifier: EMAPA:37466
Parent terms: is a otic capsule
